Organism: Homo sapiens
Source: miEAA, GO Annotations indirect mature

microRNAs (50):
- hsa-miR-130b-3p
- hsa-miR-6742-5p
- hsa-miR-222-3p
- hsa-miR-6812-5p
- hsa-miR-6756-5p
- hsa-miR-615-3p
- hsa-miR-7-5p
- hsa-miR-4668-5p
- hsa-miR-6134
- hsa-miR-125b-5p
- hsa-miR-326
- hsa-miR-3689d
- hsa-miR-6825-5p
- hsa-miR-6077
- hsa-miR-103a-3p
- hsa-miR-6889-5p
- hsa-miR-6747-5p
- hsa-miR-3619-5p
- hsa-miR-6845-3p
- hsa-miR-330-5p
- hsa-miR-4664-5p
- hsa-miR-16-5p
- hsa-miR-6851-5p
- hsa-miR-3191-5p
- hsa-miR-6819-5p
- hsa-miR-6784-5p
- hsa-miR-6817-3p
- hsa-miR-6764-3p
- hsa-miR-3692-3p
- hsa-miR-6737-5p
- hsa-miR-6766-5p
- hsa-miR-92a-3p
- hsa-miR-6824-3p
- hsa-miR-6799-5p
- hsa-miR-4651
- hsa-miR-518c-5p
- hsa-miR-744-5p
- hsa-miR-26b-5p
- hsa-miR-6733-5p
- hsa-miR-335-5p
- hsa-miR-6777-5p
- hsa-miR-342-5p
- hsa-miR-92a-2-5p
- hsa-miR-1229-3p
- hsa-miR-484
- hsa-miR-3153
- hsa-miR-6739-5p
- hsa-miR-769-5p
- hsa-miR-608
- hsa-miR-423-5p

microRNA set: molecular sequestering activity (GO:0140313)
